GO term: transcription cis-regulatory region binding
Species: Gallus gallus
Database: Gene Ontology annotations
Description: Binding to a specific sequence of DNA that is part of a regulatory region that controls transcription of that section of the DNA. The transcribed region might be described as a gene, cistron, or operon.
Identifier: GO:0000976
Synonyms: transcription regulatory region sequence-specific DNA binding
Parent terms: is a transcription regulatory region nucleic acid binding; is a sequence-specific double-stranded DNA binding
Child terms with annotated genes: RNA polymerase II transcription regulatory region sequence-specific DNA binding (773); cis-regulatory region sequence-specific DNA binding (693); RNA polymerase III transcription regulatory region sequence-specific DNA binding (8); mitochondrial promoter sequence-specific DNA binding (1); core promoter sequence-specific DNA binding (36); transcription termination site sequence-specific DNA binding (2); intronic transcription regulatory region sequence-specific DNA binding (8); RNA polymerase I transcription regulatory region sequence-specific DNA binding (7); purine-rich negative regulatory element binding (4)
Aspect: molecular function
Further genes annotated only to more specific terms: 673
Evidence codes: IBA biological aspect of ancestor; IDA direct assay; IEA electronic annotation; ISA sequence alignment; ISS sequence or structural similarity

Genes annotated directly (10):
- RXRA (retinoid X receptor alpha): contributes to, IEA | enables, IEA
- NANOG (Nanog homeobox): enables, ISS
- IKZF1 (IKAROS family zinc finger 1): enables, IDA PMID:20602434
- MAFK (MAF bZIP transcription factor K): enables, ISS
- CDX1 (caudal type homeobox 1): enables, ISS
- GATA3 (GATA binding protein 3): enables, IDA PMID:19924793; ISS; IEA
- ATOH7 (atonal bHLH transcription factor 7): enables, ISS; IEA
- ATMIN (ATM interactor): enables, IEA; IBA
- EGR1 (early growth response 1): enables, ISA PMID:9501495
- ARID5B (AT-rich interaction domain 5B): enables, IBA; IEA; ISS

Genes annotated directly: enables, IEA (127):
- A0A8V0XN14
- A0A8V0XVE9
- A0A8V0XX09
- A0A8V0XY91
- A0A8V0YHD2
- A0A8V0YNK0
- A0A8V0YYM3
- AGO1 (argonaute 1, RISC catalytic component)
- AR (androgen receptor)
- ATF4 (activating transcription factor 4)
- ATF6B (activating transcription factor 6 beta)
- BCOR (BCL6 corepressor)
- BRCA1 (BRCA1 DNA repair associated)
- BRD7 (bromodomain containing 7)
- CCNT1 (cyclin T1)
- CDK5RAP2 (CDK5 regulatory subunit associated protein 2)
- CDK9 (cyclin dependent kinase 9)
- CEBPA (CCAAT/enhancer binding protein alpha)
- CEBPB (CCAAT/enhancer binding protein beta)
- CEBPD (CCAAT/enhancer binding protein delta)
- CIART (circadian associated repressor of transcription)
- CREB3L3 (cAMP responsive element binding protein 3 like 3)
- CRY2 (cryptochrome circadian regulator 2)
- CTCF (CCCTC-binding factor)
- DHX36 (DEAH-box helicase 36)
- DLX2 (distal-less homeobox 2)
- DLX5 (distal-less homeobox 5)
- E2F1 (E2F transcription factor 1)
- ERBB4 (erb-b2 receptor tyrosine kinase 4)
- ETS1 (v-ets avian erythroblastosis virus E26 oncogene homolog 1)
- ETV5 (ETS variant 5)
- FEZF1 (FEZ family zinc finger 1)
- FEZF2 (FEZ family zinc finger 2)
- FLI1 (Fli-1 proto-oncogene, ETS transcription factor)
- FOS (Fos proto-oncogene, AP-1 transcription factor subunit)
- FOSL2 (FOS like 2, AP-1 transcription factor subunit)
- FOXA1 (forkhead box A1)
- FOXA2 (forkhead box A2)
- FOXI1 (forkhead box I1)
- FOXJ1 (forkhead box J1)
- FOXK1 (forkhead box K1)
- FOXK2 (forkhead box K2)
- GATA4 (GATA binding protein 4)
- GATA5 (GATA binding protein 5)
- GATA6 (GATA binding protein 6)
- GFI1 (growth factor independent 1 transcriptional repressor)
- GLI1 (GLI family zinc finger 1)
- GLIS2 (GLIS family zinc finger 2)
- GRHL1 (grainyhead like transcription factor 1)
- HDAC1 (histone deacetylase 1)
- HINFP (histone H4 transcription factor)
- HMGB2 (high mobility group box 2)
- HNF1B (HNF1 homeobox B)
- HNF4A (hepatocyte nuclear factor 4 alpha)
- HOXC13 (homeobox C13)
- HSF1 (heat shock transcription factor 1)
- IRF1 (interferon regulatory factor 1)
- IRF11 (interferon regulatory factor 11)
- IRF2 (interferon regulatory factor 2)
- IRF4 (interferon regulatory factor 4)
- IRF5 (interferon regulatory factor 5)
- IRF6 (interferon regulatory factor 6)
- IRF7 (interferon regulatory factor 7)
- IRF8 (interferon regulatory factor 8)
- ISL1 (ISL LIM homeobox 1)
- JUND (JunD proto-oncogene, AP-1 transcription factor subunit)
- KCNH2 (potassium voltage-gated channel subfamily H member 2)
- KDM5A (lysine (K)-specific demethylase 5A)
- KLF11 (Kruppel like factor 11)
- KLF15 (Kruppel like factor 15)
- KMT2D (lysine methyltransferase 2D)
- LHX3 (LIM homeobox 3)
- LOC101748577 (uncharacterized LOC101748577)
- LOC101749377 (heterogeneous nuclear ribonucleoprotein L-like)
- LOC107048990 (zinc finger protein 217-like)
- MACROH2A2 (macroH2A.2 histone)
- MKL1 (megakaryoblastic leukemia (translocation) 1)
- NFATC2 (nuclear factor of activated T-cells 2)
- NFE2L2 (nuclear factor, erythroid 2 like 2)
- NFKB1 (nuclear factor kappa B subunit 1)
- NKX2-5 (NK2 homeobox 5)
- NKX3-1 (NK3 homeobox 1)
- NR1D1 (nuclear receptor subfamily 1 group D member 1)
- NR5A2 (nuclear receptor subfamily 5 group A member 2)
- PAX2 (paired box 2)
- PAX6 (paired box 6)
- PRDM1 (PR/SET domain 1)
- PRDM16 (PR/SET domain 16)
- PRDM5 (PR/SET domain 5)
- PROX1 (prospero homeobox 1)
- RAD23B (RAD23 homolog B, nucleotide excision repair protein)
- RARA (retinoic acid receptor alpha)
- RFX6 (regulatory factor X6)
- RUNX1 (runt-related transcription factor 1)
- SFPQ (splicing factor proline and glutamine rich)
- SMARCA2 (SWI/SNF related, matrix associated, actin dependent regulator of chromatin, subfamily a, member 2)
- SOX10 (SRY-box 10)
- SOX11 (SRY-box 11)
- SOX12 (SRY-box 12)
- SOX5 (SRY-box 5)
- SOX6 (SRY-box 6)
- SOX7 (SRY-box 7)
- SOX9 (SRY-box 9)
- SREBF2 (sterol regulatory element binding transcription factor 2)
- TAF7 (TATA-box binding protein associated factor 7)
- TAF9 (TATA-box binding protein associated factor 9)
- TBL1XR1 (transducin beta like 1X receptor 1)
- TBP (TATA-box binding protein)
- TBX21 (T-box transcription factor 21)
- TCF7 (transcription factor 7)
- TCF7L2 (transcription factor 7-like 2 (T-cell specific, HMG-box))
- TFAP4 (transcription factor AP-4)
- TFCP2 (transcription factor CP2)
- TFCP2L1 (transcription factor CP2 like 1)
- TFEB (transcription factor EB)
- THRA (thyroid hormone receptor alpha)
- TP53 (tumor protein p53)
- TP63 (tumor protein p63)
- TP73 (tumor protein p73)
- WT1 (Wilms tumor 1)
- XRCC5 (X-ray repair cross complementing 5)
- YY2 (YY2 transcription factor)
- ZBED4 (zinc finger BED-type containing 4)
- ZBTB46 (zinc finger and BTB domain containing 46)
- ZBTB48 (zinc finger and BTB domain containing 48)
- ZBTB8A (zinc finger and BTB domain containing 8A)
- ZNF639 (zinc finger protein 639)

Genes annotated directly: enables, IEA; ISS (7):
JUN, HNF1A, YAP1, MTERF3, SMAD6, STAT3, ZBTB14

Genes annotated directly: enables, IBA (22):
AHR1B, ZNF142, ARID5A, PER3, ZUFSP, PRDM10, BAHD1, ZNF827, AHR2, AHRR, ZNF462, MAEL, VSX1, ZNF319, ZFP64, PER2, TBLX1, ZNF624, ZNF770, ARID4B, VSX2, FOXN1

Genes annotated directly: contributes to, IEA (6):
- HAND1 (heart and neural crest derivatives expressed 1)
- HAND2 (heart and neural crest derivatives expressed 2)
- MSX1 (msh homeobox 1)
- NFYA (nuclear transcription factor Y subunit alpha)
- NR1H3 (nuclear receptor subfamily 1 group H member 3)
- TCF12 (transcription factor 12)

Genes annotated directly: enables, IBA; IEA (8):
BASP1, REST, ZNF335, AHR1A, GABPB1, ASH2L, GABPB2, TAF2
